# positive regulation of mitotic cytokinesis

Organism: Schizosaccharomyces pombe
Source: Gene Ontology annotations
Aspect: biological process
Evidence codes: IMP mutant phenotype

Any process that activates or increases the frequency, rate or extent of mitotic cytokinesis.

Genes annotated directly (2):
- clp1 (Cdc14 family protein phosphatase Clp1): involved in, IMP PMID:15128870
- plo1 (Polo kinase Plo1): involved in, IMP PMID:7744248; IMP PMID:9852154

Further genes annotated to more specific terms (17):
ppb1, rga7, rho1, etd1, sid2, cdc11, pdk1, pck1, gef1, mob1, kin1, scd1, cdc7, spg1, shk1, pom1, rgf3

Identifier: GO:1903490
Synonyms: positive regulation of cytokinesis after mitosis; up regulation of cytokinesis after mitosis; up regulation of mitotic cytokinesis; up-regulation of cytokinesis after mitosis; up-regulation of mitotic cytokinesis; upregulation of cytokinesis after mitosis
Parent terms: is a positive regulation of cytokinesis; is a regulation of mitotic cytokinesis
Regulates: positively regulates mitotic cytokinesis
Child terms with annotated genes: positive regulation of mitotic cytokinetic process (19)
